Transcription factor: SIX1 (SIX homeobox 1)
Species: Homo sapiens
Database: ChEA3 tissue library, prostate
Content: genes co-expressed with the factor in samples of this tissue

Co-expressed genes (300):
LRCH1, ATF7IP, JMJD1C, TASOR, ARHGAP31, SH2B3, TFCP2, PHACTR3, FARP1, CLOCK, FOXA2, AMPD3, ZC3H14, H2BC7, DSTNP1, SRGN, BPTF, MUC7, SCGB3A2, SRGAP1, GLIPR1, PRKCH, FOSL1, DDX18P1, OXTR,
SEC14L1, TMEM131, PRRC2C, ZNF586, TRBV10-3, SMG1, ZNF432, POLM, UACA, RP11-626I20.1, GPATCH8, CDC50B, PTK2, ZKSCAN8, TRBVA, SAR1A, GOLGA4, ERCC6, FMN1, SPATS2L, MTMR10, ZFYVE26, UPF3A, CTD-2557P19.4, PTPN2,
GNE, SIK3, CDH11, GPR18, GIT2, RBM19, KTN1, ALMS1, SYT17, TRIM38, ZNF587, RTL8B, H2BC18, SLC8B1, WDR20, CPNE4, STEAP4, KAT6B, TGFB1, N4BP2L1, PSMD10P1, ATF7IP2, YLPM1, NEK3, AHNAK,
THADA, ABI3BP, DYNAP, CD68, EMP2, AGAP1, KMT2A, ZNF616, APOL6, NOTCH2NLA, PARD3, NSUN7, PM20D2, APOL4, ALDH1A3, FOXC1, SIX6, QRSL1P3, ARHGEF38, TIGD1, PRR16, RAB3IP, PHC3, RALGAPB, TRIP11,
GORASP2, BTRC, NFIB, PMM2, MAB21L1, EPB41L3, KLF12, REXO1L2P, MED13L, ZNF704, TRBV24-1, RP1-37M3.8, PROSER1, KANSL1, CDC27P1, PDLIM5, TRBJ1-2, HECTD4, MROH3P, HLA-DQA1, WWTR1, GPATCH2L, SMG1P3, LRRK1, ZFP91-CNTF,
DDX18P5, BCAS3, PDE3B, PAWR, ZNF37A, SIGLEC15, ZNF224, SLC2A10, TTC3, LDLRAD3, ACSS1, SOX9, NPIPB5, BNIP3P4, SERPINA10, ZNF7, AC092881.1, ZNF549, CRYBG1, SETD2, GBX2, DCAF13, MAML2, FAM120B, CENPC,
CA5B, TRBV5-7, FERMT2, LPAR6, GOSR2, CREBBP, RBM33, LCLAT1, CBLB, TRBV10-1, PHF20L1, CERS5, ZFHX4, CDRT4, FGF1, TRBV12-4, SIDT1, SS18, IKZF2, LUC7L, PPM1H, ZNF33A, DACH1, DDX17, ANKRD12,
SATB1, FBXL20, ZNF292, HERC2P9, INHBB, FRMD4A, OR51E2, CLASP2, POU5F2, FUT8, ZNF587B, ARL17A, AC074141.3, DCAF5, IGF2BP2, MYO9A, SFSWAP, TRBV2, TET1, PLAT, GCNT7, EFCAB13, CUX2, C2CD2, NOPCHAP1,
ZNF814, RASSF8, METTL21AP1, ZNF594, MTRFR, CEP192, CTD-2014B16.1, OMG, SOCS2, PPIP5K2, CFLAR, CHD2, EIF3CL, NTSR1, INO80D, PPP1R13B, SLF2, CCNB2P1, RGPD5, PBOV1, MRE11, RP11-64K7.1, MACF1, NUDT4, TSHR,
EFHC1, ZEB1, IGFL4, GPR183, TAF9BP1, ATXN2, ZNF493, LTO1, ACER3, ZNF37BP, RP11-453N18.1, SP1, RFFL, CLEC1B, ENTPD5, ARL17B, SLC10A1, CCDC169, MSANTD2, LLPH, PIEZO1P2, ZNF350, TMEM255B, PCNX4, BAZ2B,
ESRRG, ANKRD36, FBXL14, MDM4, NHLRC2, CLEC2D, DDHD1, CHN2, HHLA1, TSC22D1, RP11-677M14.6, RP11-2H8.4, PLEKHA5, RP11-342M3.2, ACSM2A, ZNF333, KIAA1549L, RAB3B, SYNJ2, ZNF551, SYT16, TAS2R18P, PLCG2, TERF1, ABCA5,
FBXO32, EPC1, DNHD1, FOXP1, SH3D19, SORL1, USF3, CSGALNACT1, CCDC66, ZNF841, ELOC, CATSPER2, ZNF439, NPIPB4, SPTBN1, GOLGB1, AAK1, ATP8A1, SORBS2, DIS3, H2AC12, SYNJ2BP, PHF11, TRIM2, TMEM178B
